HDACs deacetylate histones
Homo sapiens, miEAA, miRPathDB Reactome mature

microRNAs (32):
hsa-miR-1276 hsa-miR-1293 hsa-miR-146a-3p hsa-miR-17-5p hsa-miR-2277-5p hsa-miR-296-3p hsa-miR-34a-3p hsa-miR-34a-5p hsa-miR-363-5p hsa-miR-3935 hsa-miR-3940-5p hsa-miR-4483 hsa-miR-4507 hsa-miR-4766-5p hsa-miR-5004-3p hsa-miR-5693 hsa-miR-6069 hsa-miR-615-3p hsa-miR-629-5p hsa-miR-652-3p hsa-miR-6745 hsa-miR-6748-5p hsa-miR-6756-5p hsa-miR-6766-5p hsa-miR-6793-5p
hsa-miR-6802-5p hsa-miR-6822-3p hsa-miR-6839-3p hsa-miR-760 hsa-miR-8057 hsa-miR-92b-5p hsa-miR-98-5p
